Gene set: abnormal prostaglandin level
Species: Mus musculus (genes given as human orthologs)
Database: Harmonizome dataset MPO Gene-Phenotype Associations
Description: anomaly in the amount in the body of any of a class of mediators with effects of vasodilation, vasoconstriction, and smooth muscle stimulation (Mammalian Phenotype Ontology, MP_0009811)
Link: http://www.informatics.jax.org/searches/Phat.cgi?id=MP:0009811
Set type: phenotype
Association: gene-phenotype associations from phenotyping studies of knockout mice
Measurement: association by various assays depending on phenotype

Genes (26):
HPGD PTGIS PLA2G10 PTGES PTGS1 LEPR PTGIR CYSLTR2 APC PTGS2 PTGES3 FADS2 XPA FADS1 LPAR3 APOE NOS3 MMP9 SLCO2A1 DUSP1 PTGER4 ALOX5 ALOX5AP ACSL4 ABCC4
PTGDR2
